Kinase: RPS6KA6 (ribosomal protein S6 kinase A6)
Species: Homo sapiens
Database: PTMsigDB
Category: kinase substrate sites from in vitro kinase-to-phosphosite screens

Substrates and sites (91):
- ALDOA (aldolase, fructose-bisphosphate A): T52; T65
- SNTB1 (syntrophin beta 1): S225
- CDC42EP4 (CDC42 effector protein 4): S239
- PRRC2A (proline rich coiled-coil 2A): S456; S457
- GPS1 (G protein pathway suppressor 1): S470
- BCL9L (BCL9 like): S118
- RPS6KA6 (ribosomal protein S6 kinase A6): S378; S389
- LARP7 (La ribonucleoprotein 7, transcriptional regulator): S258; S300
- GAPVD1 (GTPase activating protein and VPS9 domains 1): S746
- METTL13 (methyltransferase 13, eEF1A N-terminus and K55): S181
- SERBP1 (SERPINE1 mRNA binding protein 1): S199
- NME1 (NME/NM23 nucleoside diphosphate kinase 1): S120
- MORC2 (MORC family CW-type zinc finger 2): S677
- LMO7 (LIM domain 7): S372
- CCDC6 (coiled-coil domain containing 6): S323
- PDXDC1 (pyridoxal dependent decarboxylase domain containing 1): S631
- H7BZJ3: S1
- PPP1R12A (protein phosphatase 1 regulatory subunit 12A): T637; T641
- RPL10A (ribosomal protein L10a): S2; S3
- PPA2 (inorganic pyrophosphatase 2): S313
- DYNC1I2 (dynein cytoplasmic 1 intermediate chain 2): S104
- CIAPIN1 (cytokine induced apoptosis inhibitor 1): S292
- AIFM1 (apoptosis inducing factor mitochondria associated 1): S112
- ARFGAP3 (ARF GTPase activating protein 3): S323
- SPEN (spen family transcriptional repressor): S1268
- TPI1 (triosephosphate isomerase 1): S195
- CDC42EP1 (CDC42 effector protein 1): S343
- HSPB1 (heat shock protein family B (small) member 1): S83
- PHGDH (phosphoglycerate dehydrogenase): S12
- ARFGEF2 (ARF guanine nucleotide exchange factor 2): S277
- DENND1A (DENN domain containing 1A): S536
- RPSA (ribosomal protein SA): S2
- INPPL1 (inositol polyphosphate phosphatase like 1): S1176
- RANBP3 (RAN binding protein 3): S58
- PKM (pyruvate kinase M1/2): T95
- CTNNA1 (catenin alpha 1): T658
- SLK (STE20 like kinase): T1202
- PFAS (phosphoribosylformylglycinamidine synthase): T216
- TIMM8A (translocase of inner mitochondrial membrane 8A): S94
- WARS1 (tryptophanyl-tRNA synthetase 1): S351
- AHNAK (AHNAK nucleoprotein): S135
- COLGALT1 (collagen beta(1-O)galactosyltransferase 1): S607
- ARFIP2 (ARF interacting protein 2): S222
- PDS5B (PDS5 cohesin associated factor B): S27
- CDK1 (cyclin dependent kinase 1): S39
- CEP170 (centrosomal protein 170): S881
- ZFC3H1 (zinc finger C3H1-type containing): S42
- ERBIN (erbb2 interacting protein): S1158
- CAST (calpastatin): S449
- PRICKLE3 (prickle planar cell polarity protein 3): S394; S401
- RREB1 (ras responsive element binding protein 1): S1167
- PLEC (plectin): S4249
- IRF2BP2 (interferon regulatory factor 2 binding protein 2): S455; S457; S240
- SART1 (spliceosome associated factor 1, recruiter of U4/U6.U5 tri-snRNP): S596
- NCAPD2 (non-SMC condensin I complex subunit D2): S1330
- PLEKHA5 (pleckstrin homology domain containing A5): S363
- H1-10 (H1.10 linker histone): S2
- SEPHS1 (selenophosphate synthetase 1): S6
- Q58FF6: S34
- CCT2 (chaperonin containing TCP1 subunit 2): S470; S143
- NHSL3 (NHS like 3): S161; T162
- PUM1 (pumilio RNA binding family member 1): S683
- ARHGAP21 (Rho GTPase activating protein 21): S1671
- LRRFIP1 (LRR binding FLII interacting protein 1): S710; S712
- SRSF6 (serine and arginine rich splicing factor 6): S297
- NDRG1 (N-myc downstream regulated 1): S249
- BRAF (B-Raf proto-oncogene, serine/threonine kinase): S446
- AKAP12 (A-kinase anchoring protein 12): S266
- HDGF (heparin binding growth factor): S107
- MACF1 (microtubule actin crosslinking factor 1): S5880
- PDAP1 (PDGFA associated protein 1): S57; S60
- HSP90AB1 (heat shock protein 90 alpha family class B member 1): S452
- YAP1 (Yes1 associated transcriptional regulator): S109
- CNOT12 (CCR4-NOT transcription complex subunit 12): S1620
- CASC3 (CASC3 exon junction complex subunit): S10
- DUS3L (dihydrouridine synthase 3 like): T240
- OPTN (optineurin): T468
- NRDC (nardilysin convertase): S96
- PRRC2C (proline rich coiled-coil 2C): S1246; S1248; T1244
- SURF2 (surfeit 2): S183; T184
- HSPA9 (heat shock protein family A (Hsp70) member 9): S148
- OSTF1 (osteoclast stimulating factor 1): S202
- CAPNS1 (calpain small subunit 1): S88
- EIF4ENIF1 (eukaryotic translation initiation factor 4E nuclear import factor 1): S190
- NCK1 (NCK adaptor protein 1): S85
- SF3A2 (splicing factor 3a subunit 2): S153
- TCOF1 (treacle ribosome biogenesis factor 1): S87
- DUT (deoxyuridine triphosphatase): T127
- KGD4 (alpha-ketoglutarate dehydrogenase subunit 4): S90
- DDX10 (DEAD-box helicase 10): S831
- PRKD2 (protein kinase D2): S197; T199
